Relations of Homo sapiens CDC42 in MSigDB transcription factor motif sets, through Pathway Commons

CDC42 has its expression controlled by ATF1; ATF2; ATF3; CEBPD; CREB1; HLF; LEF1; NFIL3; TFDP1; XBP1.